Relations of Homo sapiens ATP5F1C in MSigDB transcription factor motif sets, through Pathway Commons

ATP5F1C has its expression controlled by CEBPA; ESRRA; NR1H4; NRF1; SF1.